Organism: Saccharomyces cerevisiae S288C
Source: Gene Ontology annotations
Aspect: biological process
Evidence codes: IMP mutant phenotype

Genes annotated directly (6):
- DML1 (Dml1p): involved in, IMP PMID:12702300
- PAH1 (phosphatidate phosphatase PAH1): involved in, IMP PMID:8437575
- RAF1: involved in, IMP PMID:2832156
- RSC2 (Rsc2p): involved in, IMP PMID:12024034
- SMP3 (glycosylphosphatidylinositol-alpha 1,2 mannosyltransferase): involved in, IMP PMID:2005867
- ULP2 (SUMO protease ULP2): involved in, IMP PMID:10713161; IMP PMID:11333221

Further genes annotated to more specific terms (7):
BIK1, BIM1, CSE4, KIP1, REP1, REP2, SNM1

GO term: plasmid maintenance
The maintenance of the integrity of extrachromosomal plasmid DNA; includes processes that ensure plasmids are retained in the daughter cells after cell division.
Identifier: GO:0006276
Parent terms: is a cellular process
Child terms with annotated genes: plasmid partitioning (8)
